# ALDH1B1

Organism: Homo sapiens
Source: miEAA, miRTarBase mature

microRNAs (35):
- hsa-miR-363-5p
- hsa-miR-7162-3p
- hsa-miR-4793-3p
- hsa-miR-4797-5p
- hsa-miR-6864-3p
- hsa-miR-873-3p
- hsa-miR-4768-3p
- hsa-miR-6849-3p
- hsa-miR-5586-3p
- hsa-miR-615-3p
- hsa-miR-383-5p
- hsa-miR-328-3p
- hsa-miR-6765-3p
- hsa-miR-544b
- hsa-miR-759
- hsa-miR-939-3p
- hsa-miR-1226-3p
- hsa-miR-3165
- hsa-miR-508-5p
- hsa-miR-4486
- hsa-miR-6720-5p
- hsa-miR-186-5p
- hsa-miR-6729-5p
- hsa-miR-99b-5p
- hsa-miR-130b-5p
- hsa-miR-3622a-3p
- hsa-miR-6745
- hsa-miR-4649-5p
- hsa-miR-6512-3p
- hsa-miR-3622b-3p
- hsa-miR-7703
- hsa-miR-1228-3p
- hsa-miR-766-3p
- hsa-miR-3672
- hsa-miR-661
